# duodenum caudal part lumen

Organism: Mus musculus
Source: Alliance of Genome Resources curated wild-type expression
Aspect: anatomical structure

Genes expressed here (2):
- Akr1c6 (aldo-keto reductase family 1, member C6): (TS23, RNA in situ) PMID:21267068
- Liph (lipase H): (TS23, RNA in situ) PMID:21267068

Identifier: EMAPA:18390
Parent terms: part of duodenum caudal part
